Curated Gene Ontology annotations of one organism
Evidence codes: IDA direct assay; ISS sequence or structural similarity; NAS non-traceable author statement

carotenoid biosynthetic process (biological process, GO:0016117)
- CARRP (Bifunctional lycopene cyclase/phytoene synthase): involved in, IDA PMID:10951210
- carG (Geranylgeranyl pyrophosphate synthase): involved in, IDA PMID:12695851

isoprenoid metabolic process (biological process, GO:0006720)
- carG: involved in, IDA PMID:12695851

regulation of DNA-templated transcription (biological process, GO:0006355)
- MTF1 (Putative transcription factor MTF1): involved in, NAS PMID:8728109

membrane (cellular component, GO:0016020)
- CARRP: located in, NAS PMID:10951210

15-cis-phytoene synthase activity (molecular function, GO:0046905)
- CARRP: enables, IDA PMID:10951210

DNA-binding transcription factor activity (molecular function, GO:0003700)
- MTF1: enables, NAS PMID:8728109

GTPase activity (molecular function, GO:0003924)
- RAS2 (Ras-like protein 2): enables, ISS
- RAS3 (Ras-like protein 3): enables, ISS
- RAS1 (Ras-like protein 1): enables, ISS

geranylgeranyl diphosphate synthase activity (molecular function, GO:0004311)
- carG: enables, IDA PMID:12695851

lycopene beta cyclase activity (molecular function, GO:0045436)
- CARRP: enables, IDA PMID:10951210

Organism: Mucor lusitanicus
